Organism: Homo sapiens
Source: Harmonizome dataset GeneRIF Biological Term Annotations
Set type: biological term
Association: gene-biological term associations from literature-supported statements describing functions of genes
Measurement: association by literature curation

Genes (12):
ERBB2, FLOT1, CADM4, FLOT2, PRKAR1A, ST6GAL1, EGF, NRG1, MUC4, ERBB3, EGFR, CADM1

Gene list: erbb2erbb3
